GOBP_RESPONSE_TO_BACTERIUM
Mus musculus, MSigDB 2026.2.Mm, GO biological process

response to bacterium

Exact source: GO:0009617

Members (956):
1810065E05Rik, AA467197, Abca1, Abcc1, Abcd2, Abl1, Abr, Ace, Acod1, Acp5, Adam17, Adam9, Adamts13, Adamts4, Adamts5, Adamts9, Adgrb1, Adgrl2, Adh5, Adh7, Adipoq, Adipor2, Adm, Ahr, Aicda,
Akap8, Akirin2, Akt1, Alad, Alpk1, Alpl, Amy1, Ang, Ang2, Ang4, Ang5, Ang6, Ankrd1, Ankrd17, Anxa3, Ap3b1, Apol10a, Apol11a, Apol9b, App, Aqp1, Arg2, Arid5a, Ass1, Atp4b,
Axl, AY761185, B2m, B3galt5, Bank1, Bcl10, Bcl3, Bcr, Bdkrb1, Bin1, Blvra, Bmp2, Bmp6, Bnip3, Bpi, Bpifa1, Bpifa5, Btk, C1qtnf4, C2, C3, C4bp, C5ar1, Cactin, Camp,
Capn2, Car3, Car5b, Card9, Casp1, Casp3, Casp4, Casp7, Casp9, Cav1, Ccdc186, Ccdc80, Ccl2, Ccl27a, Ccl28, Ccr5, Ccr7, Cd14, Cd160, Cd180, Cd200, Cd209b, Cd209d, Cd24a, Cd300lb,
Cd36, Cd4, Cd47, Cd52, Cd55, Cd55b, Cd6, Cd68, Cd79b, Cd80, Cd84, Cd86, Cd96, Cdc73, Cdk19, Cdk4, Ceacam20, Cebpb, Cebpe, Cep192, Ces1c, Ces1g, Cfb, Cfd, Cfh,
Cflar, Chd7, Chga, Chmp5, Cited1, Cldn1, Cldn3, Clec4d, Clec4e, Clps, Cmpk2, Cnr1, Cnr2, Col6a1, Colec12, Cps1, Cr2, Cst11, Ctr9, Ctsg, Cubn, Cx3cl1, Cx3cr1, Cxcl10, Cxcl13,
Cxcl15, Cxcl16, Cxcl2, Cxcl3, Cxcl5, Cxcl9, Cyba, Cyld, Cyp1a1, Cyp27b1, Cyp2b10, Cyp2e1, Cyp3a11, Cyp3a25, Cyp3a41a, Cyrib, Dab2ip, Dao, Defa17, Defa2, Defa20, Defa21, Defa22, Defa23, Defa24,
Defa25, Defa26, Defa27, Defa28, Defa29, Defa3, Defa30, Defa31, Defa34, Defa35, Defa38, Defa39, Defa40, Defa41, Defa5, Defb1, Defb10, Defb11, Defb12, Defb13, Defb14, Defb19, Defb2, Defb20, Defb21,
Defb22, Defb23, Defb25, Defb26, Defb28, Defb3, Defb33, Defb37, Defb38, Defb39, Defb4, Defb40, Defb42, Defb45, Defb48, Defb5, Defb6, Defb7, Defb8, Defb9, Dgkb, Dhx15, Dhx58, Dmbt1, Drosha,
Duox1, Dusp10, E2f1, Ear1, Ear10, Ear14, Ear2, Ear6, Edn1, Ednra, Ednrb, Efnb2, Eif2ak2, Elane, Emilin1, Emilin2, Enpp1, Epha2, Ephb2, Epo, Eppin, Epsti1, Epx, Erbin, Esr2,
Evpl, Extl3, F2, F2r, F2rl1, Fabp4, Fam20a, Fasl, Fau, Fbxo3, Fcer1g, Fcer2a, Fcgr1, Fcgr2b, Fcgr4, Fer, Fga, Fgb, Fgf10, Fgf15, Fgr, Firre, Fkbp5, Fmo1, Fos,
Fosl2, Foxk2, Foxp1, Foxp3, Fpr2, Fuca2, Fzd5, Galp, Gas2l3, Gata1, Gbp10, Gbp2, Gbp2b, Gbp3, Gbp4, Gbp5, Gbp6, Gbp7, Gbp9, Gch1, Gfi1, Ggt1, Ghsr, Gimap6, Git1,
Gkn2, Glycam1, Gm17416, Gm22053, Gm23054, Gm24787, Gm25038, Gm45837, Gnrh1, Gpc3, Gpm6a, Gpr15lg, Gpr31b, Gpx1, Gpx2, Gpx4, Grn, Gsdma, Gsdma2, Gsdma3, Gsdmc, Gsdmc2, Gsdmc3, Gsdmc4, Gsdmd,
Gsk3a, Gsk3b, Gsta1, Gsta2, Gstcd, Gstm3, Gstp1, Gzma, Gzmb, H2-K1, H2-M3, H2bc12, H2bc14, H2bc18, H2bc21, H2bc22, H2bc26, H2bc27, H2bc3, H2bc9, Hadhb, Hamp, Hamp2, Havcr1, Havcr2,
Hba-a1, Hck, Hdac1, Herc6, Hmcn1, Hmgb1, Hmgb2, Hmgcs2, Hnrnpa0, Hp, Hpgd, Hsf1, Hsp90aa1, Hspd1, Huwe1, Ido1, Ifi204, Ifi205, Ifi44, Ifit1, Ifit3, Ifna1, Ifnar1, Ifnb1, Ifne,
Ifng, Igha, Ighe, Ighg1, Ighg2b, Ighg2c, Ighg3, Ighm, Igkj1, Igkv2-137, Igkv6-14, Igtp, Iigp1, Ikbip, Ikbkg, Ikzf3, Il10, Il12a, Il12b, Il12rb2, Il17a, Il17f, Il18, Il1a, Il1b,
Il1f10, Il1rl2, Il22ra1, Il23a, Il23r, Il27, Il27ra, Il33, Il36a, Il36b, Il36g, Il36rn, Il6, Il7r, Inava, Inhca, Irak1, Irak2, Irak3, Irak4, Irf3, Irf5, Irf8, Irgm1, Irgm2,
Isg15, Itgav, Ivl, Jak2, Jchain, Jun, Jund, Kcnj8, Klhl6, Klk5, Klk7, Klrk1, Kmo, Krt6a, Kyat1, Lalba, Lbp, Lcn10, Lcn2, Ldoc1, Leap2, Letmd1, Lgals4, Lgals9, Lias,
Lilrb4a, Litaf, Lpl, Lpo, Lrat, Lrg1, Lsm5, Lta, Ltf, Ly6a, Ly6g6c, Ly86, Ly96, Lyg1, Lyg2, Lyn, Lypd8, Lypd8l, Lyst, Lyz1, Lyz2, Lyz3, Lyzl6, Macrod2, Malt1,
Map2k3, Map2k7, Map3k7, Mapk1, Mapk14, Mapk3, Mapk8, Mapkapk2, Mapkapk3, Mapkbp1, Marchf2, Mavs, Mbl1, Mbl2, Mcoln1, Mecom, Mef2c, Mgst1, Mgst2, Mif, Mir103-1, Mir103-2, Mir106a, Mir106b, Mir107,
Mir10a, Mir122, Mir125a, Mir126a, Mir133a-1, Mir133a-2, Mir133b, Mir139, Mir140, Mir142, Mir144, Mir146, Mir146b, Mir147, Mir148a, Mir150, Mir155, Mir15a, Mir15b, Mir16-1, Mir16-2, Mir17, Mir18, Mir181a-1, Mir181a-2,
Mir181b-2, Mir181c, Mir182, Mir184, Mir1899, Mir192, Mir193a, Mir194-1, Mir194-2, Mir199a-1, Mir199a-2, Mir19b-1, Mir19b-2, Mir200b, Mir200c, Mir202, Mir205, Mir20a, Mir210, Mir215, Mir217, Mir21a, Mir223, Mir224, Mir23b,
Mir24-1, Mir24-2, Mir26a-1, Mir26a-2, Mir26b, Mir27a, Mir27b, Mir291b, Mir293, Mir29a, Mir29b-1, Mir29b-2, Mir301, Mir30a, Mir30b, Mir30c-1, Mir30c-2, Mir30d, Mir30e, Mir323, Mir331, Mir342, Mir345, Mir350, Mir374b,
Mir381, Mir383, Mir409, Mir421, Mir425, Mir431, Mir433, Mir451a, Mir467d, Mir484, Mir486, Mir494, Mir497, Mir500, Mir501, Mir511, Mir598, Mir672, Mir7-1, Mir7-2, Mir700, Mir744, Mir7b, Mir98, Mirlet7a-1,
Mirlet7a-2, Mirlet7b, Mirlet7d, Mirlet7g, Mirlet7i, Mlh1, Mmp7, Mmp8, Mmrn2, Mpeg1, Mpo, Mr1, Mrc1, Ms4a1, Mt2, Mtdh, Mtor, Muc19, Muc5b, Myd88, Myo1f, Naaladl2, Nagk, Naglu, Naip1,
Naip2, Naip5, Naip6, Ncf1, Ncf2, Ncl, Nexn, Nfib, Nfkb1, Nfkb2, Nfkbia, Nfkbib, Nfkbil1, Nfkbiz, Nkx2-1, Nlrc3, Nlrc4, Nlrc5, Nlrp10, Nlrp1a, Nlrp3, Nlrp6, Noct, Nod1, Nod2,
Nos1, Nos2, Nos3, Notch1, Notch2, Npy, Nqo1, Nr1d1, Nr1h3, Nr1h4, Nr1i2, Nr2c2, Nr4a1, Nuggc, Oas1a, Oas1c, Oas1d, Oas1e, Oas1f, Oas1h, Oas2, Oas3, Ociad2, Ogt, Oprk1,
Optn, Otud5, P2rx7, Pabpn1, Paf1, Palm3, Parg, Pck1, Pck2, Pcyox1l, Pdcd4, Pde4b, Pde4d, Peli1, Peli3, Penk, Pf4, Pfpl, Pgc, Pglyrp1, Pglyrp2, Pglyrp3, Pglyrp4, Pim1, Pla2g1b,
Pla2g6, Plaa, Plaat3, Plac8, Plcg2, Pld1, Plscr1, Plscr2, Plscr3, Plscr4, Pmp22, Pnliprp2, Ppard, Ppl, Ppm1d, Ppm1e, Ppnr, Ppp1r11, Ppp3cb, Prdm1, Prdx2, Prdx3, Prkca, Prkcd, Prkce,
Prkd1, Prlr, Prpf8, Psmb9, Ptafr, Pten, Ptger1, Ptger2, Ptger3, Ptger4, Ptgfr, Ptgir, Ptgs2, Ptpn11, Ptpn22, Ptpn6, Pxn, Pycard, Pygl, Rab14, Rab1a, Rab29, Rab34, Rab7, Rac1,
Rag2, Rara, Rarres2, Rasgrp4, Rbck1, Rbpj, Reg3b, Reg3g, Reg4, Rela, Ren1, Resf1, Retnlb, Rgs1, Rhoa, Ripk2, Rnase1, Rnase10, Rnase11, Rnase12, Rnase13, Rnase2b, Rnase4, Rnase6, Rnase9,
Rnf213, Rnf31, Rnf5, Romo1, Rpl13a, Rpl30, Rpl39, Rps19, Rps6ka3, S100a14, S100a8, Saa1, Saa3, Sash1, Sbno2, Sbp, Sbpl, Scarb1, Scd1, Scgb1a1, Scimp, Scn7a, Scnn1b, Seh1l, Selenof,
Selenos, Selenow, Serpina3f, Serpina3n, Serpinb9, Serpine1, Sfn, Sgms1, Sharpin, Shc1, Shpk, Sirpa, Slamf8, Slamf9, Slc10a2, Slc11a1, Slc12a2, Slc15a2, Slc17a5, Slc22a21, Slc22a4, Slc22a5, Slc30a1, Slc7a5, Slc9a9,
Slco1b2, Slfn2, Slfn4, Slpi, Smad6, Snca, Snx3, Sod2, Sp110, Spag11a, Spi1, Spn, Spon2, Sprr2a1, Sprr2a3, Srr, Ssc5d, St13, Stab1, Stab2, Stap1, Star, Stat1, Stat5b, Sting1,
Stox2, Syk, Syt11, Tab2, Tab3, Tac1, Tap2, Tbk1, Tbxa2r, Tcf3, Tent5a, Tfap2a, Tfeb, Tgtp1, Thrsp, Ticam1, Ticam2, Tifab, Tirap, Tlr1, Tlr11, Tlr2, Tlr4, Tlr6, Tlr9,
Tmem229b, Tmem255a, Tmf1, Tnf, Tnfaip3, Tnfaip8, Tnfrsf11a, Tnfrsf14, Tnfrsf1a, Tnfrsf1b, Tnfsf4, Tnfsf8, Tnip1, Tnip2, Tnip3, Tnnt2, Traf6, Trav10n, Trav18, Trav2, Trav21-dv12, Trav3-1, Trav3-4, Trav5-1, Trav5-4,
Trav8-1, Trav8d-1, Trav8d-2, Trav8n-2, Trdn, Trem1, Trem2, Trem3, Trf, Trib1, Trim12c, Trim30a, Trim30c, Trim30d, Trim41, Trim5, Trim6, Tslp, Tspo, Tusc2, Tut4, Umod, Unc13b, Upf1, Upk1b,
Usp18, Vegfd, Vil1, Vim, Vip, Wap, Wasl, Wdr83, Wfdc11, Wfdc12, Wfdc13, Wfdc15a, Wfdc15b, Wfdc16, Wfdc18, Wfdc2, Wfdc21, Wfdc3, Wfdc9, Wnt5a, Xbp1, Xiap, Ywhaz, Zc3h12a, Zdhhc5,
Zfp36, Zfp983, Zg16, Znfx1, Znrf4, Zp3r
